GO term: positive regulation of innate immune response
Species: Bos taurus
Database: Gene Ontology annotations
Description: Any process that activates or increases the frequency, rate or extent of the innate immune response, the organism's first line of defense against infection.
Identifier: GO:0045089
Synonyms: up regulation of innate immune response; up-regulation of innate immune response; upregulation of innate immune response
Parent terms: is a positive regulation of response to biotic stimulus; is a positive regulation of defense response; is a positive regulation of response to external stimulus; is a regulation of innate immune response; is a positive regulation of immune response
Regulates: positively regulates innate immune response
Child terms with annotated genes: activation of innate immune response (88); positive regulation of natural killer cell mediated immunity (16); positive regulation of respiratory burst involved in inflammatory response (1); positive regulation of response to type II interferon (3); positive regulation of type I interferon-mediated signaling pathway (13); positive regulation of pattern recognition receptor signaling pathway (65); positive regulation of antifungal innate immune response (1)
Aspect: biological process
Evidence codes: IBA biological aspect of ancestor; IEA electronic annotation; ISS sequence or structural similarity

Genes annotated directly (5):
- AKIRIN2 (akirin 2): involved in, ISS; IBA
- FADD (Fas associated via death domain): involved in, IBA
- PLSCR2 (phospholipid scramblase 1): involved in, IBA
- POLR3C (RNA polymerase III subunit C): involved in, ISS; IEA
- SLC15A4 (solute carrier family 15 member 4): involved in, ISS; IEA

Genes annotated directly: involved in, IEA (9):
- ZDHHC4 (zinc finger DHHC-type palmitoyltransferase 4)
- TRIM56 (tripartite motif containing 56)
- CPT1A (carnitine palmitoyltransferase 1A)
- TLR8 (toll like receptor 8)
- HMGB2 (high mobility group box 2)
- EREG (epiregulin)
- IFI35 (interferon induced protein 35)
- IRF3 (interferon regulatory factor 3)
- IRF7 (interferon regulatory factor 7)

Genes annotated directly: involved in, IEA; ISS (4):
NMI POLR3D POLR3F TASL

Further genes annotated to more specific terms (153):
WDFY1, NECTIN2, MBL2, MATR3, CD14, NR1H3, A0AAA9SGW7, NKG2C, RNF220, MMP12, DHX58, PRKCE, ZBP1, LY96, MAVS, HEXIM1, MARK4, MAPKAPK2, WNT5A, NLRC4, TXK, IL12B, NOD2, CASR, STING1,
IL21, TRIM3, PPP2CA, IFI16, CHADL, PYCARD, ZNRF1, TIFAB, HMGB1, IRF5, TRIM62, TIFA, RASGRP1, CLEC7A, PUM2, UNC93B1, MYO1F, TRIM69, RBM14, RSAD2, IRAK1, TLR6, CASP6, ZNFX1, LBP,
OTULIN, TLR7, KLRC1, RASGRP4, NLRP1, F2RL1, KLRK1, LACC1, ZDHHC9, HAVCR2, DDX41, KLRD1, PQBP1, TLR5, ANKRD17, RNF39, RELA, PARP9, KAT2A, TICAM1, TNIP2, TIRAP, LATS1, ZC3HAV1, HSP90AA1,
CCDC134, ZCCHC3, TRIM10, RIPK2, RBM47, TRIM41, ZDHHC5, XRCC5, NEK7, TLR3, MARCHF5, ADCY7, USP50, ZDHHC1, MFHAS1, XRCC6, IFIH1, TLR4, CD274, NLRP3, HSP90B1, PLCG2, SYK, LAMP1, RNF135,
SLC46A2, RNF34, CD36, PIKFYVE, ALPK1, AP1G1, SLC15A3, IKBKE, PRKD1, SIN3A, SLC19A1, SFPQ, CGAS, INAVA, RNF144A, TBK1, CD226, NR1H4, TLR9, NFKBIZ, LOC100848575, LATS2, NLRC5, IRAK4, NAGK,
TRAF6, MAPKAPK3, MYD88, BRCC3, ECSIT, S100A14, OR6A2, TRAF3IP3, CYBA, NOD1, MUL1, PTPN22, LOC513869, HERC5, BTK, TRIM6, TICAM2, TLR10, TRIM15, EGFR, RTN4, TLR2, PUM1, RAB11FIP2, LYN,
CLNK, TYROBP, LOC101905403
